Organism: Aspergillus nidulans FGSC A4
Source: Gene Ontology annotations
Aspect: biological process
Evidence codes: IBA biological aspect of ancestor; IEA electronic annotation

Genes annotated directly (1):
- pyrG (orotidine-5'-phosphate decarboxylase pyrG): involved in, IBA; IEA

Genes annotated directly: involved in, IEA (4):
ANIA_05884, ANIA_05909, ANIA_10131, pyrABCN

GO term: 'de novo' UMP biosynthetic process
The chemical reactions and pathways resulting in the formation of UMP, uridine monophosphate, starting with the synthesis of (S)-dihydroorotate from bicarbonate; UMP biosynthesis may either occur via reduction by quinone, NAD+ or oxygen.
Identifier: GO:0044205
Synonyms: 'de novo' UMP biosynthesis
Parent terms: is a UMP biosynthetic process
